Disease: corneal neovascularization
Species: Mus musculus
Database: Alliance of Genome Resources disease annotations
Description: New blood vessels originating from the corneal veins and extending from the limbus into the adjacent CORNEAL STROMA. Neovascularization in the superficial and/or deep corneal stroma is a sequel to numerous inflammatory diseases of the ocular anterior segment, such as TRACHOMA, viral interstitial KERATITIS, microbial KERATOCONJUNCTIVITIS, and the immune response elicited by CORNEAL TRANSPLANTATION.
Identifier: DOID:11382
Synonyms: Corneal Angiogenesis; Corneal Neovascularizations
Parent terms: is a corneal disease; is a keratitis; is a Ocular Neovascularization
Evidence codes: IEA electronic annotation

Associated genes (8):
- Ddr2 (discoidin domain receptor family, member 2): implicated via orthology, IEA based on DDR2 (Hsa)
- Fgf2 (fibroblast growth factor 2): implicated via orthology, IEA based on FGF2 (Hsa)
- Flt1 (FMS-like tyrosine kinase 1): implicated via orthology, IEA based on Flt1 (Rno)
- Il1rn (interleukin 1 receptor antagonist): implicated via orthology, IEA based on IL1RN (Hsa)
- Itgav (integrin alpha V): implicated via orthology, IEA based on Itgav (Rno)
- Muc4 (mucin 4): marker via orthology, IEA based on Muc4 (Rno)
- Serpinf1 (serine (or cysteine) peptidase inhibitor, clade F, member 1): implicated via orthology, IEA based on SERPINF1 (Hsa)
- Tnfaip6 (tumor necrosis factor alpha induced protein 6): implicated via orthology, IEA based on TNFAIP6 (Hsa)
